peptidyl-tRNA hydrolase activity
Dictyostelium discoideum, Gene Ontology annotations

Catalysis of the reaction: an N-acyl-L-alpha-aminoacyl-tRNA + H2O = an N-acyl-L-amino acid + a tRNA + H+.

Identifier: GO:0004045
Synonyms: aminoacyl-tRNA hydrolase reaction
Parent terms: is a carboxylic ester hydrolase activity; is a catalytic activity, acting on a tRNA
Aspect: molecular function
Evidence codes: IBA biological aspect of ancestor; IEA electronic annotation

Genes annotated directly (4):
- DDB_G0272142 (hypothetical protein): enables, IBA
- DDB_G0277631 (hypothetical protein): enables, IEA; IBA
- DDB_G0279227 (hypothetical protein): enables, IEA
- DDB_G0280507 (hypothetical protein): enables, IEA; IBA
